Gene list: MP_DECREASED_TYMPANIC_RING_SIZE
Species: Mus musculus
Database: MSigDB 2026.2.Mm, Mammalian Phenotype Ontology
Description: smaller than average tympanic ring
Exact source: MP:0006020

Members (15):
Chrd, Dlx5, Dlx6, Eya1, Fgfr1, Foxc2, Gja1, Gsc, Nkx3-2, Osr2, Pax9, Pitx1, Rspo2, Tbx1, Tcof1
